Aspergillus versicolor: curated Gene Ontology annotations
Source: UniProt-GOA
Evidence codes: EXP inferred from experiment; ISS sequence or structural similarity

(2E,6E)-farnesyl diphosphate synthase activity (molecular function, GO:0004337)
- cle6 (Geranylgeranyl pyrophosphate synthase cle6): enables, ISS

arylformamidase activity (molecular function, GO:0004061)
- avaC (Kynurenine formamidase avaC): enables, EXP PMID:36702957

dimethylallyltranstransferase activity (molecular function, GO:0004161)
- cle6: enables, ISS

geranylgeranyl diphosphate synthase activity (molecular function, GO:0004311)
- cle6: enables, ISS
